FOXO3 (Homo sapiens): relations recorded in MSigDB transcription factor motif sets

FOXO3 controls expression of AAMDC; ABTB1; ACACA; AKIRIN2; AKT1S1; AP1G2; AP4M1; AQP2; ARFIP1; ARID4A; ASTN1; ATF2; BCL11B; BCL7A; BCLAF3; BDNF; BIN1; BMI1; BRAF; BRD8; BUB3; C12orf50; C1QTNF7; CACNA2D1; CACNG2.
FOXO3 controls expression of CADM1; CDK11A; CDK11B; CDK14; CDKN1C; CFAP91; CFL2; CHCHD7; CHD2; CHD6; CILK1; CIR1; CITED2 [PMID 17353275, 18158893, 21159781, 27561725]; CLC; CLIP2; CLPX; CNNM3; CNTF; COL8A1; COLEC10; CPVL; CREBL2; CRH; CSRNP3; CTLA4.
FOXO3 controls expression of DDIT4; DIXDC1; DLL1; DLX2; DOCK4; DTNA; EAPP; EFCAB3; EFNA1; EGR2; ELOVL6; ENPP2; ETV5; EZH1; FAM53C; FBXO9; FBXW4; FGF12; FGF9; FOXB1; FOXD3; FOXO1 [PMID 33146789]; FOXP2; FRY; FSBP.
FOXO3 controls expression of FUZ; GFI1B; GFRA1; GRB7; GSX1; GTF2A1L; GTF2B; HAS2; HBP1; HEXIM1; HIBADH; HLX; HMCN1; HOXB8; HR; HS3ST1; HTN1; ID2; IKZF2; IKZF4; IL1RAPL1; IL21; IMPDH2; IRF4; ITGA3.
FOXO3 controls expression of JADE2; JMJD1C; JUNB; KCNJ5; KDM6A; KIF20A; KITLG; KLF12; KLHL40; KTN1; LAG3; LARP7; LCP2; LDB2; LHX9; LINC00173; LINC03122; LIX1L; LMO3; LRP5; MAFF; MAPK10; MBNL1; MBNL2; MCM7.
FOXO3 controls expression of MEIS2; MIDEAS; MRGPRF; NDST4; NEDD4; NFIB; NFIX; NKX2-1; NMNAT2; NNAT; NR1D1; NRAS; NRG1; NRN1L; NSD3; NTN1; NTRK3; NUB1; NXN; NXPH3; OMD; OTULINL; OTX2; PALS2; PAX6.
FOXO3 controls expression of PCDH18; PDCD4; PDE7A; PDGFRB; PDK4; PDZRN4; PELI2; PFDN6; PHF21A; PHLPP1; PHTF2; PITX2; PKN2; PLAG1; PLEKHA5; PMCH; PNLIPRP2; POLR2L; POU3F4; PPP1CB; PRDM1; PRKAG1; PRKCI; PSMA8; PTCH1.
FOXO3 controls expression of PTCHD1; PTGR3; PURA; RARB; RBFOX1; RBP2; RETREG1; RFX3; RHOXF2; RSF1; RTL9; RXRB; SALL3; SCRN3; SCUBE3; SELENOP; SEMA3A; SERINC3; SH2D4A; SH3RF1; SHOX2; SKAP1; SLC38A3; SLC39A7; SLITRK6.
FOXO3 controls expression of SMAD5; SNCAIP; SOX12; SQSTM1; SREK1; SRSF7; STARD13; STC2; SUMO1; SYT6; TAL1; TBC1D17; TBL1X; TBX4; TENM1; TEX2; TFAP4; TGFB3; TIGD4; TJP1; TMEM71; TNRC6A; TPP1; TRIM63 [PMID 18612045, 24920680, 27869526]; TRIM8.
FOXO3 controls expression of TRPC4; TSPAN33; TTC33; TTR; TXNDC12; UBE2H; UBR5; ULK1; UPK1B; UTP25; UTY; VCPKMT; VIS1; VPS26A; VSIG2; WBP1L; WDR46; ZBTB18; ZEB2; ZMAT4; ZNF277; ZNF362; ZNF521.
FOXO3 has its expression controlled by AHR; CEBPA; CEBPD; E2F1; ETS1; ETS2; FOXF2; GTF3A; HLF; IL10; LEF1; MAX; MAZ; MEIS1; MYC; MYCN; NFIL3; PDX1; POU2F1; PTF1A; SP1; STAT6; TEAD1; TGIF1; YY1.